MP:0009378 abnormal endoplasmic reticulum morphology
Mus musculus, Enrichr library MGI Mammalian Phenotype 2017

Set type: genes associated with a phenotype

Genes (14):
- Abcg2 (ATP binding cassette subfamily G member 2 (Junior blood group))
- Atp2c1 (ATPase, Ca++-sequestering)
- Cert1 (ceramide transporter 1)
- Col1a1 (collagen, type I, alpha 1)
- Col8a2 (collagen, type VIII, alpha 2)
- Dnajb9 (DnaJ heat shock protein family (Hsp40) member B9)
- Fkbp10 (FK506 binding protein 10)
- Gdap1 (ganglioside-induced differentiation-associated-protein 1)
- Lman1 (lectin, mannose-binding, 1)
- Magi2 (membrane associated guanylate kinase, WW and PDZ domain containing 2)
- Plp2 (proteolipid protein 2)
- Tlr2 (toll-like receptor 2)
- Trip11 (thyroid hormone receptor interactor 11)
- Umod (uromodulin)
